Organism: Rattus norvegicus
Source: Gene Ontology annotations
Aspect: biological process
Evidence codes: ISS sequence or structural similarity

Genes annotated directly (2):
- Dna2 (DNA replication helicase/nuclease 2): involved in, ISS
- Slc25a16 (solute carrier family 25 member 16): involved in, ISS

Further genes annotated to more specific terms (1):
- Lig1 (DNA ligase 1)

GO term: DNA replication, Okazaki fragment processing
The DNA metabolic process, occurring during lagging strand synthesis, by which RNA primers are removed from Okazaki fragments, the resulting gaps filled by DNA polymerization, and the ends ligated to form a continuous strand.
Identifier: GO:0033567
Parent terms: is a DNA metabolic process; part of lagging strand elongation
Child terms with annotated genes: Okazaki fragment processing involved in mitotic DNA replication (1)
